# MP1 precursor

Organism: Drosophila melanogaster
Source: Alliance of Genome Resources curated wild-type expression

Unpaired precursor cell that divides once, during embryonic development, to produce two MP1 interneurons.

Genes expressed here (4):
- spdo (sanpodo): (embryonic stage 11, immunohistochemistry) PMID:18701546
- numb (numb): (embryonic stage 11, immunohistochemistry) PMID:18701546
- sc (scute): (embryonic stage 11, immunohistochemistry) PMID:21558367; (embryonic stage 10, immunohistochemistry) PMID:21558367
- ac (achaete): (embryonic stage 11, immunohistochemistry) PMID:21558367; (embryonic stage 10, immunohistochemistry) PMID:21558367

Identifier: FBbt:00001427
Synonyms: midline precursor 1 neuron
Parent terms: is a embryonic neuroblast; is a somatic cell of ectoderm; part of mesectoderm
